Organism: Homo sapiens
Source: DSigDB
Evidence: PubChem bioassay activity

Targets (2):
- GFER (growth factor, augmenter of liver regeneration)
- POLB (DNA polymerase beta): Potency 19.9526 uM

Compound: Polydatin
